# aspartate 1-decarboxylase activity

Organism: Homo sapiens
Source: Gene Ontology annotations
Aspect: molecular function
Evidence codes: EXP inferred from experiment; IEA electronic annotation; ISS sequence or structural similarity

Catalysis of the reaction: L-aspartate = beta-alanine + CO2.

Genes annotated directly (2):
- CSAD (cysteine sulfinic acid decarboxylase): enables, IEA; ISS
- GADL1 (GAD like acidic amino acid decarboxylase 1): enables, EXP PMID:23038267; IEA

Identifier: GO:0004068
Parent terms: is a carboxy-lyase activity
